Relations of Homo sapiens SLC24A1 in curated interaction databases, through Pathway Commons

SLC24A1 interacts with ABL1 (IntAct) [PMID 17474147]; CNGA1 (BioGRID/HPRD) [PMID 12693957]; FYN (IntAct) [PMID 17474147]; GRB2 (IntAct) [PMID 17474147]; NCK1 (IntAct) [PMID 17474147]; PIK3R1 (IntAct) [PMID 17474147]; VIRMA (BioGRID) [PMID 29507755].